Gene list: Pleomorphic xanthoastrocytoma
Species: Homo sapiens
Database: Enrichr library Rare Diseases GeneRIF Gene Lists
Set type: genes associated with a disease
Resource: https://www.ncbi.nlm.nih.gov/gene/about-generif

Genes (9):
- BRAF (B-Raf proto-oncogene, serine/threonine kinase)
- CDKN2A (cyclin dependent kinase inhibitor 2A)
- CDKN2B (cyclin dependent kinase inhibitor 2B)
- H3C1 (H3 clustered histone 1)
- IDH1 (isocitrate dehydrogenase (NADP(+)) 1)
- MGMT (O-6-methylguanine-DNA methyltransferase)
- MIF (macrophage migration inhibitory factor)
- TP53 (tumor protein p53)
- TSC1 (TSC complex subunit 1)
